Gene list: ERV25
Species: Saccharomyces cerevisiae
Database: YeastEnrichr library PPI Hubs BioGRID 2018
Set type: interaction partners of the named gene

Genes (90):
BAP2 ERV25 SHR3 PIS1 GPI10 VHS3 ERG11 GTT1 SWP1 SSH1 VVS1 GLO3 PMT1 ERV29 BFR1 CBR1 EMC5 EMP47 ERP3 RPT4 RPT6 ATG27 EMP24 SAC1 ERP6
TUB3 SEC27 UIP4 SEC13 COS4 ERP2 CPT1 GIS2 PMT2 NAB2 OLE1 SCS2 SEC24 ATG9 YDC1 WBP1 KTR3 SEC26 ERP4 ERP1 PKR1 SND3 MNN2 ERG5 STV1
SEC31 EPT1 SEC28 ERG25 VPS34 SPC2 ATG8 SED5 SEC11 PPZ1 VMA21 ERG26 HHF1 HMO1 SEC23 MCK1 SEY1 RET2 GOT1 ERG3 GAS1 VPS15 MCD4 SEC61 SUR2
ALG5 ATG23 COP1 VPS30 ARF1 ORM2 SCS7 YRA1 ORC1 HTZ1 ERP5 SAR1 MSC7 NOP56 RBD2
